# dorsal nerve cord

Organism: Caenorhabditis elegans
Source: WormEnrichr library Anatomy AutoRIF Predicted zscore
Set type: genes predicted for the term from their co-expression with genes already linked to it

Genes (200):
jip-1, apt-9, unc-70, rig-1, lin-59, syd-1, srsy-2, snt-4, unc-41, vab-3, glr-1, syd-9, trk-1, sul-2, unc-79, H11E01.3, mapk-15, lad-2, unc-7, cmk-1, madd-4, daf-3, npr-2, mfsd-6, B0198.3,
cfi-1, unc-14, H10E21.5, syg-1, lron-14, unc-80, nrx-1, K02F2.5, ptp-3, gpa-7, pghm-1, ser-2, F54E4.3, npr-18, qui-1, ZK287.1, ssr-2, lim-4, bug-1, unc-103, exp-2, plx-2, twk-43, F54G2.1, cal-4,
unc-86, cest-19, dop-5, nep-21, nssp-60, kcnl-1, twk-17, ZK265.7, pag-3, unc-73, unc-9, cah-2, T28D6.4, aex-3, ncam-1, kvs-2, gpr-158, unc-25, lge-1, spc-1, shk-1, madd-2, sng-1, ida-1, rbf-1,
syg-2, snn-1, frm-8, cpna-5, cha-1, tbc-16, ldb-1, Y67A10A.7, slo-1, egl-30, nrsn-1, clh-2, zag-1, gogo-1, prhg-1, mig-10, tyra-3, C03H5.6, C02B10.3, arrd-4, glc-3, K05F1.6, pde-1, nhr-1, stn-1,
dgk-3, hst-3.2, unc-10, unc-13, cdka-1, mpz-1, unc-6, seb-3, miz-1, mab-20, M03C11.1, Y64G10A.7, clip-1, cab-1, tsp-7, ncx-4, ccb-1, ptp-1, bam-2, W05H12.1, unc-47, unc-18, C29H12.6, ptl-1, F10E7.9,
che-12, nlr-1, jnk-1, F53A2.1, K09F5.6, pdf-1, jac-1, Y67D8C.9, gar-2, cls-3, sto-6, lrch-1, flp-1, lgc-39, ddr-2, F07A5.4, unc-104, glr-5, ilcr-1, gbb-1, unc-1, rgs-1, sol-1, npr-7, ubc-17,
inx-1, daf-19, H01G02.3, DH11.5, unc-77, pitp-1, sbt-1, max-1, C35E7.4, rab-3, tag-180, acy-2, F33G12.6, dgk-1, unc-36, rig-3, shw-1, Y106G6G.2, rhgf-1, sphr-1, sipa-1, sto-2, egl-2, ceh-6, F57B7.2,
marc-5, dep-1, Y54G2A.26, fmil-1, rga-6, unc-44, syd-2, cah-6, gbb-2, C06E7.2, frm-3, F32B5.7, VM106R.1, fmi-1, acy-1, Y73F8A.5, abts-3, unc-2, ptrg-1, sad-1, W03G11.4, arcp-1, F28E10.1, ctbp-1, rgs-6
